GO term: regulation of ketone metabolic process
Species: Mus musculus
Database: Gene Ontology annotations
Description: Any process that modulates the chemical reactions and pathways involving any of a class of organic compounds that contain the carbonyl group, CO, and in which the carbonyl group is bonded only to carbon atoms. The general formula for a ketone is RCOR, where R and R are alkyl or aryl groups.
Identifier: GO:0010565
Parent terms: is a regulation of metabolic process
Regulates: regulates ketone metabolic process
Child terms with annotated genes: regulation of ketone biosynthetic process (24); regulation of fatty acid metabolic process (124); regulation of aldosterone metabolic process (9); regulation of bile acid biosynthetic process (13); regulation of retinoic acid biosynthetic process (7)
Aspect: biological process
Evidence codes: IEA electronic annotation; IMP mutant phenotype; ISO sequence orthology

Genes annotated directly (4):
- Pdk2 (pyruvate dehydrogenase kinase, isoenzyme 2): involved in, IMP PMID:22360721
- Ncor2 (nuclear receptor co-repressor 2): involved in, ISO
- Ppara (peroxisome proliferator activated receptor alpha): involved in, IEA; ISO
- Pdk4 (pyruvate dehydrogenase kinase, isoenzyme 4): involved in, IMP PMID:16606348

Further genes annotated to more specific terms (163):
Abcb11, Abcd1, Abcd2, Acacb, Acadl, Acadvl, Acsl4, Acsl5, Adck2, Adipoq, Agt, Akt1, Akt2, Angptl4, Ankrd26, Anxa1, Apoa4, Apoa5, Apoc1, Apoc2, Apoc3, Appl2, Avp, Avpr1a, Bckdk,
Bglap, Bglap2, Bmp2, Bmp5, Bmp6, Brca1, C1qtnf2, Cav1, Cd74, Ceacam1, Ceacam2, Ces1a, Ces1e, Ces1f, Ces1g, Clcn2, Cmtm2a, Cnr1, Cop1, Cpt1a, Creb1, Cyp7a1, Dab2, Dcaf5, Dgat1,
Dgat2, Dgkq, Dkk3, Dkkl1, Edn1, Edn2, Egr1, Eif2ak3, Eif6, Elovl5, Erfe, Erlin1, Erlin2, Etfbkmt, Fabp1, Fabp3, Fabp5, Fancd2os, Fgf15, Fgfr4, Fmo1, Fmo2, Fmo4, Gdf15, Ggcx,
Ghsr, Gip, Gk, Gpihbp1, Gprc6a, H6pd, Hnf4a, Il1b, Ins1, Ins2, Insig1, Insig2, Irs1, Irs2, Kat2b, Kcnma1, Kif12, Klhl25, Lonp2, Lpgat1, Malrd1, Mapk9, Mfsd2a, Mid1ip1, Mir199a-2,
Mir214, Mlxipl, Mlycd, Mtln, Mtor, Ncor1, Nfe2l1, Nme1, Nme2, Nr1d1, Nr1h2, Nr1h3, Nucb2, Obp2a, Pank2, Pdk1, Pdk3, Pdp1, Pdpr, Pgk1, Pibf1, Pla2g3, Pla2g4a, Plaa, Plin3,
Plin5, Ppard, Pparg, Ppargc1a, Pptc7, Prkag2, Prkg1, Prmt3, Prox1, Ptgs2, Rdh1, Rdh10, Rdh16, Rdh16f2, Rdh19, Rdh9, Rest, Rgn, Scap, Sirt1, Sirt2, Sirt4, Sirt5, Slc22a13, Slc45a3,
Snca, Sox9, Srebf1, Star, Stard4, Tpk1, Trex1, Trib3, Twist1, Tysnd1, Ubr4, Wdtc1, Wnt4
